Set: Paraventricular hypothalamic nucleus, magnocellular division
Species: Mus musculus
Database: Enrichr library Allen Brain Atlas
Set type: genes expressed above or below the brain average in a brain structure
Resource: http://www.brain-map.org/

Up-regulated or higher (301):
Aasdhppt, Aatf, Abat, Abhd8, Acadvl, Acsm5, Adam21, Adgrg1, Adhfe1, Afp, Aida, Aldoc, Mak, Anapc4, Angpt1, Hap1, Apoa5, Arhgap27, Arhgap36, Arl10, Arl4a, Art5, Arvcf, Aspm, Ate1,
Atoh1, Atp13a5, Avp, AW554918, Baiap3, Bank1, Blcap, Bscl2, C16ORF52, C17ORF80, C20ORF194, Cadm1, Calb1, Calb2, Calcr, Canx, Caprin2, Cartpt, Cbln4, Ccdc180, Ccdc82, Cct5, Cd200, Cd93, Cd99l2,
Cish, Clcn5, Cldn5, Clec1b, Cnn2, Col15a1, Commd8, Creb1, Crh, Crtc3, Cspp1, Cst3, CTSV, Ctxn2, CYP2J2, Cyyr1, Ddr1, Ddx39a, Ddx55, Dhrs9, Dlk1, Dnai3, Dnajb9, Dpysl5, Dync2h1,
Dynlt4, Ece2, Efcab9, Eid2b, Epm2aip1, Erg, Ern1, Erp29, Esr1, Esr2, Etfa, Ezh1, Fads2, Fah, Fbxo10, Fcgr2b, Fezf1, Fhl1, Fign, Foxj1, Frat1, Frmpd2, Fscn2, Fxyd6, Gabrg1,
Gabrg3, Gabrq, Gad2, Galns, Galnt5, Galr1, Gbx1, Get1, Gfi1, Gja1, Gjd4, Glb1, Glg1, Glp1r, Glra2, Gnai2, Gns, Got1l1, Gpld1, Gpr101, Gpr17, Gpr50, Gprc5c, Gpx1, Gpx3,
Greb1, Grik1, Grtp1, Gtf2h2, Ngb, Hmmr, Hoxa3, Hsp90b1, Hspa5, Huwe1, Hyou1, Id4, Ift81, Il27ra, Il4ra, Ilk, Ints8, Ipo9, Itgb1, Itih3, Kcna5, Kcnk16, KIAA1024L, KIAA1244, Krt8,
Lfng, LOC728392, LOC728763, Lrpap1, Lrrc15, Lrrc36, Ly96, Mageh1, Magel2, Magohb, Mamstr, Mapk15, Marchf7, Mbd6, Mesd, Mov10, Mzf1, N4bp2, Ndn, Nenf, Neu2, Nktr, Nlrc4, Nnat, Npb,
Nphp3, Oit3, Oprd1, Oprm1, Ormdl1, Otp, Oxt, Parp8, Pcbp4, Pcdh17, Pcdh18, Pcsk1, Pcsk1n, Pdgfra, Pdia3, Pdia6, Pdxk, Peg10, Peg3, Pgrmc1, Pgrmc2, Pitpnm1, Pmch, Podxl2, Polr1d,
Ppp2r5d, Prkacb, Prkch, Prmt2, Prpf4, Psmb4, Psme1, Pspn, Ptger1, Qpctl, Rabif, Rbbp6, Rcn1, Rcn2, Reln, Rest, Rgs2, Rgs5, Rhbdd2, Ring1, Rnpc3, Rpl10, Rpl14, Rpl19, Rpl23,
Rpl30, Rpl35, Rpn1, Rps11, Rps12, Rps19, Rps2, Rsbn1l, RSPH3, Rxfp3, S100pbp, Scap, Scg2, Sec24d, Sema6c, Senp7, Sgsm1, Siglecl1, Sim1, Slc13a5, Slc30a10, Slc37a1, Slc7a1, Slc7a5, Slitrk6,
Sntb2, Snx33, Sod1, Spcs2, Spef2, Spint2, Srpk3, Stard3nl, Stx3, Surf4, Taf9b, Tent5a, Tex22, Tgds, Th, Tigd2, Tll1, Tll2, Tm2d3, Tm4sf20, Tmed3, Tmed4, Tmem106c, Tmem176b, Tmem41a,
Tmx1, Tmx4, Tnpo1, Tpo, Tra2b, Trh, Tril, Tro, Tspan3, Tsr2, Ttll8, Ucn3, UGT2B7, Ulk3, Usp11, Usp29, Wdr6, Wsb1, Xbp1, Zcchc12, Zcchc18, Zdbf2, Zfp521, Zmym3, ZNF519,
Zwint

Down-regulated or lower (300):
Hfe, Vwde, Or10s1, Ranbp3, Rpa3, Rxfp4, Map3k13, Pram1, Hspbap1, Crispld2, Hoxb9, Tirap, Ube2b, Chit1, Clrn1, Zc3h4, Rnf144b, Armc3, Rnf182, Rassf6, C1ORF106, Slco5a1, Tpx2, Crtam, Lipc,
Insc, Gfra4, Pofut1, Clip1, Syce2, Tnni2, Eno3, Taf2, Sftpd, LOC101928761, Ccdc157, Depdc1a, Coq6, Marchf10, Tfdp2, Ikzf5, Hyal2, Slc37a4, Slc7a2, CYHR1, Nif3l1, Fpr2, Plin3, Cby2, Ccdc14,
Actrt2, Mthfd1, Mfsd8, Cd200r1, Polr1f, Tmem140, Mlxip, Jakmip2, Polr2h, Osr1, Rab23, Ppie, Stab2, B3gnt4, Hspb6, Stat5a, Mia2, Pibf1, Pgap3, C9ORF3, Ffar3, SLC22A25, Cldn16, Tmem170, Septin12,
Amz1, Krt36, Lrrc61, Arhgap30, Cela2a, Faf1, Cd2, Sertad3, Ush1c, Lcp2, Ints6l, Tnni3k, C6ORF163, Filip1l, Cdx4, Telo2, Gml, Cdc37, Tnfsf4, Irf4, Crygd, Cfap251, Ankle1, Saxo4, Bach2,
Fbxo27, Upk1b, Vnn1, Gna13, Fhip1a, Ocstamp, Gnb5, Acyp1, CXORF21, Lig4, Chd9, Ipp, Cyb5d2, Ccl1, Gcdh, Rbpj, Rbm28, Ntng2, Acox2, Syap1, Rrp1b, Ggt6, Snx7, C11ORF88, Atg14,
Pinx1, F13b, Gpr18, Pop1, C8ORF59, Or4e2, Lrba, Snai3, Zbp1, Rbpjl, Exoc2, Bri3, Pter, CYP2C8, Tiprl, Mtpap, Recql4, Pin4, Nphs1, Krt76, Mamdc2, Zdhhc12, Gpsm3, B4galnt3, Lactb,
Mab21l3, Fkbp7, Mcts1, Hsd17b1, Icam4, Itgb1bp1, Tbp, Asgr1, ZNF469, Mark2, Ccdc93, Abcd2, Iqcg, Slc25a21, Cacna1s, C16ORF74, Hnrnph2, Asf1a, Lama5, Prkd2, Mustn1, Ripk1, Ranbp6, Mrc2, Mro,
Nol8, Dna2, Il1rapl2, C17ORF104, Fbxl14, Cfap70, Arl13a, REN, Pabpc1l, Otc, C7ORF62, Acot1, Ubr7, Epgn, Scfd2, C16ORF78, Cln8, Efcab7, Herpud2, Zfp422, Plscr5, Fanca, Cnpy1, Knl1, Fam111a,
C8ORF58, Hltf, Slc41a2, Atp6v1g3, Pus10, Tmem69, C7ORF49, F9, Anxa1, Gins3, Hmgcl, Ccr7, Recql, Lrit1, Scx, Ubap1, Magea10, Tbc1d22a, Pla2g4b, Slc19a3, Manea, Spic, Erich6b, Mzt1, Asb12,
Mmp2, Tbx19, Tgfbr2, Urb1, Clvs2, Tmem60, Efl1, Nlrp12, Uts2r, Ccng2, Plek, Mindy2, Ptpmt1, Actl7a, Rbp7, Gtpbp10, Sigmar1, Wdr44, TAS2R14, Glrx3, Lrrn4, Plekho1, Dpp7, Ddx19a, Arrdc2,
Slc25a37, Sec14l4, Dhps, Dppa5a, Ulk4, Zdhhc3, Klhl6, Lrrc56, Ndufa1, Amn, Pdzd8, Sesn2, Gk5, Sap30bp, Hspb1, Commd2, Pxmp4, Apobec2, Zbtb11, CCT8L2, Oaz3, Ddx20, Zdhhc18, Chchd7, Caln1,
Plk1, Fsip1, Arl6ip6, Eri2, Septin6, C9ORF43, Zbtb43, Napsa, Clec12b, Gpr150, Mrpl41, Pfkfb1, Coq8a, Rbak, Tmem37, Trim40, Gpr174, Lrrk1, Nudt17, Ubiad1, Rabep2, Siah2, Kcnk6, Zfp526, Hormad2
